primary ciliary dyskinesia 1
Danio rerio, Alliance of Genome Resources disease annotations

A primary ciliary dyskinesia that is characterized by autosomal recessive inheritance with outer dynein arm defect and in about half of patients situs inversus and has material basis in compound heterozygous mutation in the DNAI1 gene on chromosome 9p13.

Identifier: DOID:0110594
Synonyms: CILD1; primary ciliary dyskinesia 1 with or without situs inversus
Parent terms: is a primary ciliary dyskinesia
Evidence codes: IEA electronic annotation

Associated genes (2):
- dnai1.1 (dynein, axonemal, intermediate chain 1, paralog 1): implicated via orthology, IEA based on DNAI1 (Hsa), Dnai1 (Mmu)
- dnai1.2 (dynein, axonemal, intermediate chain 1, paralog 2): implicated via orthology, IEA based on DNAI1 (Hsa), Dnai1 (Mmu)
